FOSL1 (FOS like 1, AP-1 transcription factor subunit)
Homo sapiens, ChEA3 tissue library, colon

Content: genes co-expressed with the factor in samples of this tissue

Co-expressed genes (300):
BYSL, FJX1, CST6, TWNK, CTU2, RRS1, SH2D5, TMEM201, CDT1, TYMS, KRTAP2-3, ALYREF, MAGEA2, CILP2, MAGEB2, PPRC1, KRTAP2-5P, HOXC9, NPW, GPAT2, RAC3, UTP4, NME1, KLC2, RRP9,
GPR3, IRX4, PDP1, GABRD, MYEOV, ELFN2, EIF1AD, GCSH, KLHL17, RTN4RL2, DNAAF3, NUP188, CSAG3, GAL, TNNT1, GTSF1, PUF60, PNPLA5, POLR3G, BOP1, UBE2S, GABRQ, M1AP, CCDC86, MAGEA2B,
CCDC137, DDX47, CHD5, PLK1, NOC2L, PROSER2, STIP1, MTHFD1L, RECQL4, GRPEL1, PES1, ZNF579, H2AX, CDC20, PLEKHN1, VARS1, SLC27A6, ZIC2, TUBG1, ZNF142, NXPH4, SPRY4, B4GALNT1, HASPIN, POMGNT2,
RP11-253M7.3, MAGEB17, BCL9L, NKX2-8, EIF5A, PKN3, YRDC, PABIR2, TK1, PRMT1, GEMIN4, TNFRSF12A, HMGA1, KREMEN2, ATAD3A, FEN1, PABPC4, SLC35F3, PRMT5, CH17-38B12.4, RP13-685P2.7, TRIM28, NR2F2, SNAPC4, TSSK5P,
ICAM5, FOXD1, NOL6, CHAMP1, CRLF1, HBE1, AKAP12, CTXN1, MAGEA3, SMPD4, SPINDOC, SHISA8, EXOSC9, DNAAF5, ARL14EPL, AC037482.2, EBNA1BP2, GPS1, UTP3, COX6B1P5, SIX4, PIERCE1, SLC10A4, AC091180.1, FANCG,
SLC25A22, GRWD1, WDR46, SRM, PKMYT1, CYCSP10, SERTAD2, SLC25A1P1, MEIOSIN, MRTO4, FBXO5, PMAIP1, PSMB2, ZIC5, CDR2L, NOP2, PSMC3IP, RP1-85D24.1, MYC, PRRT4, PTBP1, TSPAN5, MSTO2P, CCDC124, CLCF1,
FBXL16, SHCBP1, LHX2, INPP5E, WNT16, NAT14, RUVBL2, NT5C3B, HGS, CPLX1, FTSJ3, ZNF668, AURKB, HSP90AB1, POLR1G, CPNE7, RNPS1, PHLDA1, ZNF281, MYBBP1A, CDCA5, NME1-NME2, PARP2, KCNQ2, FSCN1,
PRPS1, DKK1, DUSP7, MCM5, OTX1, GAMT, TRIB1, STMN3, KHSRP, BDNF, TP73, NDUFAF8, PRPS1P2, PA2G4, SCGB3A2, POM121C, ACOT7, USP39, RP11-57B24.1, TCOF1, LYAR, TNNI3, KHSRPP1, NKX6-1, AMOTL2,
PPP2R2C, KTI12, ISYNA1, LAPTM4B, NOLC1, SMS, DBN1, WRAP53, KIF18B, ACD, CPA4, SOX12, RBP7, UQCC4, AP3S1, PYCR1, MSX1, BCCIP, CFAP46, MKI67, DPH2, TGFBR3L, MSANTD3, YDJC, KCNH3,
RGS20, AMH, SRSF2, CCT8, PPP1R14B, INCENP, BRPF1, PERM1, AC112497.1, RP11-248C1.4, NMU, SLC4A11, CSAG2, BCL2L12, CTA-276O3.4, IPO4, DNMT1, DUSP5, DIRAS1, SYT3, CHERP, LARGE2, LRRC14, E2F3, SLC41A1,
KHDC1L, NTSR1, GJB3, GTF2H4, RNF26, NACC1, LIG1, TLX3, CYB5D1, MSTO1, PHF13, AC087350.1, TYW2, CHPF, PITX3, XAB2, NUP93, EXOSC4, GCAT, NAT10, POLD1, POP1, BTG3, XRCC6, BANF1,
MRPS2, GTF3C4, TICRR, CDK2, EMC8, HNRNPM, FOXC1, SRP68, SSRP1, NPM2, RASGEF1A, MRPL58, NUP85, KIF20A, GINS2, WDR4, TRMT112, FGFRL1, U2AF2, RRP1, CDCA8, MRPL17, UBE2O, PLOD1, AC008268.2
